BIAPENEM
Homo sapiens, Probes & Drugs

Targets (8):
- DACA: inhibitor
- DACB: inhibitor
- DACC: inhibitor
- FTSI: inhibitor
- LDTB: inhibitor; covalent
- MRCA: inhibitor
- MRCB: inhibitor
- MRDA: inhibitor
